microRNA set: PARD6G
Species: Homo sapiens
Database: miEAA, miRTarBase mature

microRNAs (11):
- hsa-miR-1976
- hsa-miR-4279
- hsa-miR-4722-3p
- hsa-miR-6814-5p
- hsa-miR-6747-3p
- hsa-miR-6727-3p
- hsa-miR-4446-5p
- hsa-miR-223-5p
- hsa-miR-4524a-3p
- hsa-miR-150-5p
- hsa-miR-4740-3p
